# StemCell_Komor05_56genes

Organism: Homo sapiens
Source: GeneSigDB
Tissue: Stem Cell
Study organism: Human
Platform: affy_U133A
Source paper: PMID 15955831, Table51

Table 5. Genes differentially expressed in granulopoiesis The expression of each gene is at least threefold upregulated in cells stimulated for granulopoietic differentiation compared with cells stimulated for erythro- and megakaryopoiesis at each of the designated time points. For each gene the day of differential expression is indicated.

Genes (53):
HP C7 DDX3Y EIF1AY EPB41 IL3RA ITGA7 CFHR1 MAPK8IP1 FPR2 SLCO4C1 PALLD IFNA4 PCNX1 STBD1 CH25H TLN2 XRCC4 STEAP4 SPINK1 DUSP4 TNS2 DYSF ERAP2 CAPN3
NXF3 RETN ADGRE3 SIRPB1 AHI1 SPATA1 UGCG KDM5D HGF FBN2 NSL1 ENTPD7 PPARG BMX CEACAM1 CYP4F3 TACSTD2 FOLR3 DACH1 FLOT2 LIN7A GOLM1 TSPAN2 CR1 CREB5
IL2RA CIITA IL1RAP
